HP_HYPOESTHESIA
Homo sapiens, MSigDB 2026.2.Hs, Human Phenotype Ontology

Hypoesthesia. Decreased ability to perceive touch. []

Exact source: HP:0033748

Members (90):
ABCA1 ADA2 ADAMTS15 AEBP1 ARHGAP19 ATL1 ATL3 ATP13A2 ATP1A2 ATP7B ATXN1 BAG3 BSCL2 CACNA1A CCM2 CLTCL1 COQ6 COX18 DARS2 DCAF8 DDHD1 DHH FDXR FGD4 GALC
GDAP1 HARS1 HEXB HK1 HPGD HSPB1 HSPB8 JAG1 KIF1A KLHL9 KRIT1 KRT1 KRT16 KRT9 LAMB1 LITAF LMX1B LZTR1 MAGEL2 MEFV MFN2 MORC2 MPV17 MPZ MTRFR
MYORG NARS1 NDN NDRG1 NF2 NFU1 NGF NTRK1 OCA2 PDCD10 PIK3CA PLEKHG4 PMP22 PNPT1 POLG PRDM12 PRORP PRRT2 PTCRA RAB7A RNF170 SACS SCN1A SCN9A SEPTIN9
SERPING1 SETX SIM1 SLCO2A1 SMARCB1 SNRPN SPTAN1 SPTLC1 SPTLC2 TGM1 TWNK TYMP VCP VWA1 ZFHX2
